Organism: Caenorhabditis elegans
Source: WormEnrichr library GO Biological Process 2018
Set type: genes annotated to a Gene Ontology biological process

Genes (98):
- unc-82 (Protein kinase domain-containing protein)
- C08F8.6 (non-specific serine/threonine protein kinase)
- ZK596.2 (non-specific serine/threonine protein kinase)
- C27D6.11 (Protein kinase domain-containing protein)
- gsk-3 (Glycogen synthase kinase-3)
- kin-19 (Casein kinase I isoform alpha)
- ckk-1 (Calcium/calmodulin-dependent protein kinase kinase)
- famk-1 (Extracellular serine/threonine protein kinase CeFam20)
- K08H2.5 (Protein kinase domain-containing protein)
- K02E10.7 (Protein kinase domain-containing protein)
- F25F2.1 (Protein kinase domain-containing protein)
- unc-43 (Calcium/calmodulin-dependent protein kinase II association-domain domain-containing protein;Calcium/calmodulin-dependent protein kinase type II)
- sax-1 (Serine/threonine-protein kinase sax-1)
- gakh-1 (Protein kinase domain-containing protein)
- ZK354.2 (Protein kinase domain-containing protein)
- C27D8.1 (Protein kinase domain-containing protein)
- kin-35 (Protein kinase domain-containing protein)
- mek-2 (Dual specificity mitogen-activated protein kinase kinase mek-2)
- D2045.5 (non-specific serine/threonine protein kinase)
- ZK354.6 (non-specific serine/threonine protein kinase)
- pek-1 (Eukaryotic translation initiation factor 2-alpha kinase pek-1)
- T05C12.1 (Protein kinase domain-containing protein)
- Y69F12A.1 (Protein kinase domain-containing protein)
- gtf-2H1 (BSD domain-containing protein)
- C44C10.7 (Protein kinase domain-containing protein)
- F23C8.8 (Protein kinase domain-containing protein)
- wts-1 (Serine/threonine-protein kinase WARTS homolog)
- mak-1 (MAP kinase-activated protein kinase mak-1)
- xpb-1 (General transcription and DNA repair factor IIH helicase/translocase subunit XPB)
- dkf-1 (Serine/threonine-protein kinase dkf-1)
- T05A7.6 (Protein kinase domain-containing protein)
- F59A6.4 (Protein kinase domain-containing protein)
- F39F10.2 (non-specific serine/threonine protein kinase)
- gtf-2H4 (General transcription factor IIH subunit 4)
- W09C3.1 (Protein kinase domain-containing protein)
- M05D6.1 (Protein kinase domain-containing protein)
- Y43D4A.6 (non-specific serine/threonine protein kinase)
- K09E4.1 (Protein kinase domain-containing protein)
- pig-1 (Maternal embryonic leucine zipper kinase)
- egl-4 (cGMP-dependent protein kinase;cGMP-dependent protein kinase egl-4)
- akt-2 (Serine/threonine-protein kinase akt-2)
- W04B5.5 (non-specific serine/threonine protein kinase)
- F39F10.3 (non-specific serine/threonine protein kinase)
- spk-1 (Serine/threonine-protein kinase spk-1)
- air-1 (Aurora kinase)
- F36H12.9 (Protein kinase domain-containing protein)
- ZK524.4 (SNF-related serine/threonine-protein kinase)
- F22F1.2 (non-specific serine/threonine protein kinase)
- C50F4.10 (non-specific serine/threonine protein kinase)
- E02H4.6 (non-specific serine/threonine protein kinase)
- ire-1 (Serine/threonine-protein kinase;non-specific serine/threonine protein kinase)
- plk-1 (Serine/threonine-protein kinase plk-1)
- air-2 (Aurora/IPL1-related protein kinase 2)
- T19D12.5 (non-specific serine/threonine protein kinase)
- kgb-1 (GLH-binding kinase 1)
- cmk-1 (Calcium/calmodulin-dependent protein kinase type 1)
- ttbk-8.2 (non-specific serine/threonine protein kinase)
- vab-1 (Ephrin receptor 1)
- unc-22 (Twitchin;non-specific serine/threonine protein kinase)
- mak-2 (MAP kinase-activated protein kinase mak-2)
- F53C3.1 (Protein kinase domain-containing protein)
- C13B9.2 (glycerate kinase type-2 family protein)
- cye-1 (G1/S-specific cyclin-E)
- D2024.1 (Protein kinase domain-containing protein)
- csnk-1 (Casein kinase I gamma)
- Y39G8C.2 (Protein kinase domain-containing protein)
- jnk-1 (Stress-activated protein kinase jnk-1)
- C56C10.6 (Protein kinase domain-containing protein)
- vrk-1 (Serine/threonine-protein kinase VRK1)
- cdk-11.1 (Cyclin-dependent kinase 11.1)
- mlk-1 (Mitogen-activated protein kinase kinase kinase mlk-1)
- F35C11.3 (Protein kinase domain-containing protein)
- tpa-1 (Protein kinase C-like 1)
- nimk-1 (non-specific serine/threonine protein kinase)
- flr-4 (Serine/threonine-protein kinase flr-4)
- mbk-2 (Dual specificity tyrosine-phosphorylation-regulated kinase mbk-2)
- dkf-2 (Serine/threonine-protein kinase dkf-2)
- kin-20 (Casein kinase I isoform delta)
- unc-51 (Serine/threonine-protein kinase unc-51)
- F52C12.6 (Protein kinase domain-containing protein;non-specific serine/threonine protein kinase)
- cdk-11.2 (Cyclin-dependent kinase 11.2)
- tlk-1 (Protein kinase domain-containing protein;Serine/threonine-protein kinase tousled-like 1)
- frk-1 (Fer-related kinase 1)
- C55B7.10 (Protein kinase domain-containing protein)
- C34B2.3 (Protein kinase domain-containing protein)
- M03C11.1 (Protein kinase domain-containing protein)
- pkc-3 (Protein kinase C-like 3)
- mek-1 (Dual specificity mitogen-activated protein kinase kinase mek-1)
- sek-1 (Dual specificity mitogen-activated protein kinase kinase sek-1)
- ksr-2 (Kinase suppressor of Ras B)
- let-502 (Rho-associated protein kinase let-502)
- pkc-2 (Protein kinase C;Protein kinase C-like 2)
- akt-1 (Serine/threonine-protein kinase akt-1)
- chk-1 (Serine/threonine-protein kinase chk-1)
- ksr-1 (Kinase suppressor of Ras A)
- sel-5 (Serine/threonine-protein kinase sel-5)
- mpk-1 (Mitogen-activated protein kinase mpk-1)
- C03C10.2 (Putative casein kinase I C03C10.2)

Gene list: cdk-9
